Progenitor cell, Lung
Mus musculus, CellMarker 2.0

Cell Ontology: CL:0011026
Papers: Building and Regenerating the Lung Cell by Cell. Physiological reviews 2019 (PMID 30427276) | Metastatic-niche labelling reveals parenchymal cells with stem features. Nature 2019 (PMID 31462798) | Airway G-CSF identifies neutrophilic inflammation and contributes to asthma progression. The European respiratory journal 2019 (PMID 31744834) | Single cell transcriptomic analysis of murine lung development on hyperoxia-induced damage. Nature communications 2021 (PMID 33692365) | Transcription factor FOXF1 identifies compartmentally distinct mesenchymal cells with a role in lung allograft fibrogenesis. The Journal of clinical investigation 2021 (PMID 34546975)
Tissue: Lung
Condition: normal

Marker genes (11):
- Atxn1 (ataxin 1): reported as Sca1; experiment (PMID 31462798)
- Cd34 (CD34 antigen): experiment (PMID 31744834, 34546975)
- FcγRII: experiment (PMID 31744834)
- FcγRIII: experiment (PMID 31744834)
- Itgb4 (integrin beta 4): reported as CD104; experiment (PMID 31462798)
- Kit (Kit proto-oncogene receptor tyrosine kinase): experiment (PMID 31744834)
- Ly6a (lymphocyte antigen 6 family member A): reported as Sca-1; experiment (PMID 31744834, 33692365)
- SCA1: experiment (PMID 34546975)
- Sox11 (SRY (sex determining region Y)-box 11): review (PMID 30427276)
- Sox9 (SRY (sex determining region Y)-box 9): review (PMID 30427276)
- Tm4sm1: experiment (PMID 31462798)
